Organism: Homo sapiens
Source: ChEA3 tissue library, lung
Content: genes co-expressed with the factor in samples of this tissue

Co-expressed genes (300):
SGSM2, PRMT7, HSD17B7P2, ILKAP, AKAP8L, AC093838.4, ZNF692, CDK10, ZBTB48, STX16, YY1AP1, CD6, ANKRD13D, KDM4B, AMT, ZNF3, ZNF500, ATG16L2, FHIP1B, GGA1, ZNF638, MNMIP1, FNBP4, USP21, ZNF335,
CLK3, STK11IP, DBP, CDK11A, VPS50, TTI2, AL358852.1, GTF2IRD2, WDR31, RBM33, H4C16, PLA2G6, LRCH4, ZNF781, OGA, H2AC25, ZFR2, LASP1NB, PTCH2, TSPAN10, CENATAC, CHKB, C5orf63, CLK2, AC098614.2,
TCF7L1, SRSF11, ARGFXP1, GNPTAB, ZBTB25, SHF, ZNF90P3, RTCA, CTC1, H4C1, YEATS2, MXI1, LY6G5B, CCNL2, YJU2B, H4C5, E2F3P2, NPHP1, GALT, SPIB, CCDC24, TUBD1, ACBD4, ZBTB49, HEMK1,
SIAE, ACSF2, TJAP1, MARCKSL1P2, MITD1, HDAC10, SLC25A42, POLM, D2HGDH, CDK5RAP3, ZNF767P, PIAS3, PHF1, ZNF783, PLEKHJ1, TEPSIN, S1PR3, ARGFX, SIRAL2, FKRP, RSRP1, ABCC10, INTS10, H2AC15, CLK1,
ATG14, MED15, RSBN1, CCDC142, SRSF4, PRPF3, XYLT2, H4C11, TOP3B, DMAP1, SDR39U1, TMEM198B, OR51E2, DELE1, OAZ3, KCNMB4, GDPD5, MICA, E4F1, H4C2, ZNF266, MTF2, BLTP3A, IL12RB2, TMEM120B,
FAM117A, RP1-261D10.1, U91328.2, CCL16, TSPOAP1, LAIR2, SAFB2, INTS11, H2BC3, H2AC12, AP1G2, DAGLB, RHOT2, ZNF394, VTI1A, ZNF160, JMJD7-PLA2G4B, ARIH2OS, AC004980.7, NRF1, PRPF38B, CCL28, STK10, KLHDC4, ZNF277,
SPAG7, CTD-2583A14.10, RP13-198D9.4, RP11-546B8.5, AHSA2P, LGR6, RPAP1, SH2B1, IP6K2, MAPK9, CORO7, UNC119, TAF1D, YPEL3, C20orf144, ZFP36L2, KRTCAP2, NCBP3, HMOX2, WDR27, RBM6, TSEN54, OSBPL10, H2AC7, ST8SIA1,
CYTH1, ACAP1, SFSWAP, CRTC2, PPOX, SLC5A5, EIF2D, H3P4, KMT5C, ODAD1, NDRG3, RUNX2, LETMD1, IKBKB, PCDHGB8P, DUSP2, TMEM107, GGA3, H3C12, WNK4, DACT3, EZH1, DPF2, H4C9, MAPK12,
ICA1L, DPP9, PAN2, ZNF835, HOOK2, PTPN2, FGF9, RP11-61L23.2, PNKP, GABPB1, FAM76B, BRAT1, CARMIL2, WDFY2, AGBL2, TMEM175, SMAP2, GAPDHP61, HDAC5, INPP5D, H2BC27P, ZNF775, RANBP10, PABPC1L, PHYKPL,
GRK2, ZBTB17, MTND1P15, HIP1R, CD7, LCE1A, PDCD4, KHDC4, RP11-1094M14.1, MTMR9LP, CDAN1, CLASRP, CASP8, ARHGEF1, CAPN10, BRD1, ING1, STAG3L5P, ISCA1, CFAP96, CLDND1, DNAAF8, DDX25, SIRT7, LRRC3,
RP11-298A10.1, ANO9, POMZP3, SYTL3, ZNF212, TMCO6, EFCAB12, TMEM266, LCAT, APBA3, PDE7A, HES7, RBM4, SFI1, RMC1, FYN, WASH6P, CXXC1, CACNB1, FAM193B, RABGGTA, PRPF40B, ATG4B, TAFAZZIN, AP000347.2,
RP1-34B20.21, PILRB, CDC5L, PBX4, GOLGA8B, PASK, DEF6, PIK3IP1, RAB11FIP4, CCDC159, SYNGAP1, MORN1, IFT172, CH17-333M13.1, SYTL1, RP11-151F5.2, PRKRIP1, HPS4, ZHX2, RP11-97F8.1, RP11-585K6.2, RP11-113K21.1, PPIL2, SRSF5, H4C13

Transcription factor: ANKZF1 (ankyrin repeat and zinc finger peptidyl tRNA hydrolase 1)
